ethanolamine kinase activity
Rattus norvegicus, Gene Ontology annotations

Catalysis of the reaction: ATP + ethanolamine = ADP + 2 H+ + phosphoethanolamine.

Identifier: GO:0004305
Parent terms: is a kinase activity; is a phosphotransferase activity, alcohol group as acceptor
Aspect: molecular function
Evidence codes: IBA biological aspect of ancestor; IDA direct assay; IEA electronic annotation; ISO sequence orthology; ISS sequence or structural similarity

Genes annotated directly (4):
- Chka (choline kinase alpha): enables, IDA PMID:1577786; IEA; ISS; IBA; 1 more
- Chkb (choline kinase beta): enables, IEA; ISS; IBA; ISO
- Etnk1 (ethanolamine kinase 1): enables, IEA; ISO
- Etnk2 (ethanolamine kinase 2): enables, IEA; IBA; ISO
